# GNF-PF-4029

Organism: Homo sapiens
Source: DGIdb

Targets (11):
- ATXN2 (ataxin 2): DTC
- FEN1 (flap structure-specific endonuclease 1): DTC
- GMNN (geminin DNA replication inhibitor): DTC
- IDH1 (isocitrate dehydrogenase (NADP(+)) 1): DTC
- KMT2A (lysine methyltransferase 2A): DTC
- MEN1 (menin 1): DTC
- POLB (DNA polymerase beta): DTC
- RACGAP1 (Rac GTPase activating protein 1): DTC
- RAD52 (RAD52 DNA repair protein): DTC
- RAD54L (RAD54 like): DTC
- TP53 (tumor protein p53): DTC
